Organism: Macaca mulatta
Source: Gene Ontology annotations
Aspect: biological process
Further genes annotated only to more specific terms: 332
Evidence codes: IEA electronic annotation

Genes annotated directly: involved in, IEA (4):
PARVA, PARVB, PLEK, RAB17

GO term: plasma membrane bounded cell projection assembly
Formation of a prolongation or process extending and that is bounded by plasma membrane, e.g. a cilium, lamellipodium, or axon.
Identifier: GO:0120031
Parent terms: is a cell projection assembly; is a plasma membrane bounded cell projection organization
Child terms with annotated genes: substrate-dependent cell migration, cell extension (1); lamellipodium assembly (19); microvillus assembly (3); microspike assembly (2); pseudopodium assembly (1); bleb assembly (8); filopodium assembly (14); cilium assembly (284); podosome assembly (3); ruffle assembly (7)
